# HES5 (hes family bHLH transcription factor 5)

Organism: Homo sapiens
Source: ChEA3 tissue library, brain
Content: genes co-expressed with the factor in samples of this tissue

Co-expressed genes (300):
IGDCC3, AC016739.2, CTB-63M22.1, RPS13, RPL10A, RPL36, RPS2, SOX3, RPS21, ZNF90, RPL13, RPS16, RPL22, RPL17, RPL11, RPL35, RPL12, IRX3, RANBP1, RPL28, RPL38, RPL7A, RPS25, RPL13A, RP11-864N7.2,
RPS17, AC018738.2, NACA, RPSA, RPL27, RPL32, AC010970.2, RP11-621K7.1, RPS24, NOP53, RPLP0P2, AC090498.1, RPL17-C18orf32, RPL35A, FAU, RPL24, RPL37A, RPL18, AC006386.1, AC012005.1, RPS20, RPLP2, RGMA, FBL, RPS12,
STAB1, RP11-452G18.2, RPL23, TMA7, RPL19, RPS8, RPL23A, CTD-2287O16.1, HNRNPM, SNRPF, RPS23, ANP32B, RPS15, FAM110A, NACA4P, RP11-36C20.1, PCDH8, RPS26, IGF2BP1, BTF3, RPL26, CENPV, HES4, RPS28P7, RPS28,
DTX4, RPS19, RPL30, NME2, RPL3P4, TSPAN18, PHB2, LSM4, RPS6, RPS10, SRSF9, RPS29, ANKRD19P, RPL6, POU3F2, RPL31, ACKR3, RPL14, TRBV22OR9-2, RP11-23A22.1, RP11-324E6.4, CTD-2351A8.1, RP5-905H7.4, RPL18AP17, IGHVII-26-2,
LL22NC03-23C6.12, CH17-60O17.1, RP11-1113L8.7, RPL30P6, ZFP36L1, IGLV3-26, RPS5, NIP7P1, IGLV3-7, TRBV25OR9-2, RP4-576H24.5, AC092601.1, OR51H2P, CSTP2, IGKV1-22, EEF1B2, IGHV1OR15-9, IGKV2D-10, RP11-499P1.1, IGHV3-75, RP11-48L13.1, RPS18, YBX1, IGKV1-32, CTD-2358C21.2,
RPL36P1, CHEK2P3, LL22NC03-24A12.8, RP11-700E23.3, RP11-507A3.1, RP1-276J11.3, CDY8P, IGKV2-14, IGKV3D-34, GS1-466O4.2, IGHVII-62-1, RP11-552J9.11, RP4-775C13.3, LL22NC03-84E4.13, IGHVII-15-1, IGLVIV-66-1, RP1-197O17.3, IGHV3-54, RP11-428G5.4, RP11-541G7.4, RP11-221H10.1, CTD-2008P7.7, RP11-228O6.2, IGLVI-68, RP11-404F10.5,
RP1-81D8.6, CDY2B, RPS28P8, AC092580.2, AC012075.1, RP11-575N15.1, RP5-862K6.4, RP11-776A13.4, RP11-134N8.2, FAM166AP2, PTP4A1P5, S100A7P3, RP11-323K10.1, RP11-417P24.1, FCF1P9, RP11-812E19.12, OR4R2P, IGLC4, RP11-710N8.3, RP5-1014O16.9, IGHV3-50, RP11-468N14.1, WBP1LP11, PPBPP1, FTLP18,
RP5-1193P9.2, IGLVI-20, RP11-643N23.1, RP11-370P15.1, RBMY2UP, RP11-196I18.2, RP11-960H2.1, RP11-118E9.1, TRDJ1, RP11-313I2.6, DASS-397D15.5, GU182357.5, BNIP3P2, SPRR2C, AC005626.3, RFPL4AP7, RP1-300I2.3, OR4K4P, RP11-539E17.3, OR51A2, IGHVII-53-1, IGKV1D-32, RP11-286H14.2, RP5-1004I9.2, IGKV3-31,
RP11-561G1.3, TRAJ59, IGKV3-25, IGLJ5, CTD-3073N11.7, RP11-630H24.3, DEFB108A, ELOCP15, ELOCP8, RP4-813F11.3, IGKV2-4, RP11-373F14.1, CH17-60O17.6, IGHV1-12, RPL37P21, RPL7AP13, MTND4P17, RBM22P7, USP9YP15, GU182338.2, IGHVII-49-1, RAB9AP1, RAB9AP3, RP11-373F14.2, RP1-43O17.2,
RP11-100N3.2, ZYXP1, PRR20FP, RP11-429G17.2, RP11-467N20.11, OFD1P13Y, RP11-677O4.5, RP11-744J10.2, RP11-598F17.2, IGHVII-22-1, TRAPPC2P5, IGHV3-60, RCC2P2, IGKV1OR2-11, IGKV1OR2-9, IGKV2D-36, RPL35AP12, RP11-378N18.1, IGHV3-65, REXO1L5P, RP3-406C18.1, RP11-56L13.6, IGHV1-14, RP11-434J24.3, AC078974.2,
IGKV3D-31, IGLV3-17, KRTAP9-10P, RP11-485B17.12, ELOCP35, RP13-77O11.12, RP11-183E24.1, RP4-655L22.5, RP13-60P5.2, RP11-651H2.1, RP11-366N18.5, ELOCP13, RP11-548K12.11, AC015818.6, TSPY21P, MTND1P7, RP11-27G13.5, RP1-249C1.1, IGLJ4, TSPY16P, RP11-726G23.6, IGHVII-1-1, TSPY25P, RPL23AP54, CH17-60O17.4,
IGHVII-65-1, RP11-726G23.3, RP11-552E4.4, MTND4LP31, KRT18P53, RP11-147B8.3, RP11-395E19.5, IGLJ6, DEFB110, LCE3B, IGHVIII-76-1, RPL22P5, RP11-163I18.2, AC009121.1, RP11-1437A8.2, RP11-529O20.2, IGHD2OR15-2A, IGHD2OR15-2B, IGKV2-36, IGLV3-30, ELOCP12, ELOCP6, GU182353.5, GU182355.5, AC005042.1
